# spermidine transport

Organism: Pseudomonas aeruginosa PAO1
Source: Gene Ontology annotations
Aspect: biological process
Evidence codes: IMP mutant phenotype

The directed movement of spermidine, N-(3-aminopropyl)-1,4-diaminobutane, a polyamine formed by the transfer of a propylamine group from decarboxylated S-adenosylmethionine to putrescine, into, out of or within a cell, or between cells, by means of some agent such as a transporter or pore.

Genes annotated directly (3):
- spuH (polyamine transporter PotI): involved in, IMP PMID:12081945
- spuF (polyamine transporter PotG): involved in, IMP PMID:12081945
- spuG (polyamine transporter PotH): involved in, IMP PMID:12081945

Further genes annotated to more specific terms (8):
potB, PA3252, PA0325, PA0605, PA1540, PA3253, PA1541, PA0205

Identifier: GO:0015848
Parent terms: is a polyamine transport
Child terms with annotated genes: spermidine transmembrane transport (9)
